YH13
Homo sapiens, Harmonizome dataset CCLE Cell Line Gene CNV Profiles

Set type: cell line
Association: gene-cell line associations by copy number variation of gene across cell lines
Measurement: copy number variation by microarray

High copy number (139):
PLN CEP85L TNS3 CHEK2 ZCCHC14 KDM3B SIRT5 CHEK2P2 FAR2P1 REC114 TBC1D21 NPTN INSYN1 CD276 STOML1 LOXL1-AS1 LOXL1 TYW1 REREP3 OR4N4 HBS1L OR4M2 OR4N3P MIR4645 PPP1R3G
RPP40 MIR3691 LYRM4 FOXQ1 ECI2 PRP4K FAM217A FAM50B TEX56P NOX5 NRN1 F13A1 GMDS-DT FOXF2 SERPINB1 LINC01600 HLA-DQB1 CDYL SLC35B3 HULC LOC100506207 FOXC1 DCDC2 SSR1 SNRNP48
DSP WRNIP1 TUBB2B TUBB2A LOC100507194 BPHL SERPINB9P1 LINC01011 SERPINB6 SERPINB9 TBC1D7 LOC100130357 HTATSF1P2 RIPK1 LOC646214 NQO2 CXADRP2 GFOD1 PXDC1 BMP6 MYLK4 PSMG4 TXNDC5 SCARNA27 EEF1E1
BLOC1S5 EEF1E1-BLOC1S5 PIP5K1P1 BLOC1S5-TXNDC5 PML TMEM14B MAK TMEM14C IRF4 HIVEP1 PHACTR1 RREB1 GCM2 EDN1 SYCP2L LOC285768 TFAP2A-AS1 TFAP2A C6orf52 MIR5689 LINC00518 HUS1B LY86-AS1 GCNT2 ARHGEF35
RIOK1 MST1L LY86 GMDS ELOVL2-AS1 ELOVL2 SMIM13 ERVFRD-1 PAK1IP1 ADTRP TMEM170B SLC22A23 LOC727924 NEDD9 KLRC2 PTPRN2 DUSP22 TRIM49 NBEAP1 GOLGA8EP CAGE1 EXOC2 ELK2AP HERC2P7 CHIA
FARS2 STAG3L4 PMS2P4 FGF2 MIR3654 SMIM43 ANXA5 PP12613 EXOSC9 CCNA2 IL21 CETN4P BBS12 BBS7

Low copy number (1268):
MACROH2A2 SPANXN1 RUFY3 SFTPD GRID1 EIF5AL1 KL LILRA3 KISS1R OR52N1 OR52N5 ARID3A BBS10 MIR31HG PEMT BRINP3 POFUT2 LOC642852 OSBPL8 SRRM3 LOC100129027 COL18A1-AS2 LINC00842 LINC01139 SPATC1L
FTCD COL6A1 PCBP3 COL6A2 MCM3AP-AS1 LSS DLG5-AS1 RPS24 POLR3A TMEM26 COMTD1 VDAC2 SAMD8 SPRNP1 LINC01553 RTKN2 EGR2 ADO CDK1 RBMY3AP DIP2A-IT1 MCM3AP YBEY LINC00856 LINGO2
MRPS16 DNAJC9 PLA2G12B OIT3 P4HA1 ECD NUDT13 FAM149B1 MYOZ1 C21orf58 DUSP13B CABCOCO1 SYCE1 DMRTA1 DNAJC9-AS1 ZSWIM8-AS1 NDST2 CDC14A TP63 ZNF503-AS1 SUPV3L1 SRGN VPS26A PBLD HNRNPH3
NRBF2 SNORD98 CCAR1 HERC4 SIRT1 DNAJC12 ATOH7 TACR2 DDX21 KIFBP DDX50 NEUROG3 FAM241B PCNT PPIF MIR4676 SYNPO2L MSS51 USP54 PLAU C10orf55 ZNF503-AS2 ZNF503 DUSP29 AGAP5
CFAP70 ANXA2P3 S100B TYSND1 SAR1A CAMK2G POFUT4 CHCHD1 ZSWIM8 NDUFB8 HIF1AN WNT8B FANCF CCDC179 SLF2 GAS2 KAZALD1 TWNK MRPL43 SFXN3 MIR608 PDZD7 LZTS2 SEMA4G DNA2
SLC25A16 CALCB KIAA1217 CALCA COPB1 SEC31B TET1 CYP2R1 PTH HK1 PDE3B COL18A1-AS1 ADAMTS19 CFAP58 MIR4482 GSTO1 MIR609 MIR936 COL17A1 SFR1 SLK NPFFR1 DLG5 WWC3 KCNIP2-AS1
KCNIP2 HPS6 MIR3158-1 MIR3158-2 OGA FGF8 NPM3 POLL FBXW4 DPCD MIR3941 PLEKHA1 ARMS2 NSMCE4A ATE1 LBX1-AS1 LBX1 TLX1NB TLX1 DNAJB12 DDIT4 SPMIP5 PNLIP PNLIPRP1 PNLIPRP2
PNLIPRP3 CCDC172 VAX1 MIR3663 MCU PLAC9 TMEM254 AIFM2 LINC01239 SNORA12 CHUK BLOC1S2 CWF19L1 OLMALINC SCD SAAL1 MRGPRX3 SAA3P SAA1 LOC494141 LDHA SAA2-SAA4 SAA4 SAA2 LOC392196
ZNF705D RHOBTB1 SEC24C GLUD1P3 BMS1P4 PPA1 EMX2 EMX2OS FAM204A NANOS1 PRLHR SUPT3H TIAL1 BAG3 CFAP43 INPP5F MIR4682 MCMBP SVIP C11orf58 PIK3C2A BTBD10 RASSF10 MYPN SGPL1
PCBD1 UNC5B-AS1 SLC29A3 STN1 PRF1 NODAL EIF4EBP2 SPTY2D1 TSG101 MISFA LDHAL6A TMEM86A UEVLD IGSF22 DKK1 MBL2 MRGPRX2 MOCS2 LOC257396 INA PCGF6 SNORA19 PDZD8 ADRA2A RPL13AP6
MIR4680 BBIP1 PDCD4-AS1 ERLIN1 CUTC NKX2-3 SLC25A28 BTBD16 SMNDC1 ADD3-AS1 BTRC ADD3 GPAM MICU1 ANXA7 ANAPC16 PPP3CB REEP3 MIR2110 TDRD1 VSIR ENO4 HSPA12A ADRB1 MIR4483
PLEKHS1 DCLRE1A NHLRC2 CASP7 AP3M1 KCNC1 TPH1 MYOD1 USH1C LOC440028 SWAP70 PKD2L1 DBX1 HTATIP2 PRMT3 MRGPRX4 ZDHHC6 DYDC2 DYDC1 ENTPD7 COX15 ANO5 SLC17A6 PIPSL NT5C2
SLC35G1 PRDX3 RAB11FIP2 OR7E14P RUFY2 PSMA1 SEC23IP NUCB2 NCR3LG1 RRAS2 EIF3A LINC00958 PARVA MIR4486 MIR4694 LOC100126784 NAV2-AS5 TACC2 LOC441666 CALHM3 NEURL1 TAF5 PALD1 GOT1 CNNM1
MIR1307 ATP5MK LDHC PRKG1-AS1 ZDHHC13 DMBT1L1 C10orf88 FAM24A FAM24B LOC399815 A1CF MIR1287 MIR4685 HPS1 R3HCC1L ZMIZ1-AS1 RPEL1 SLC19A1 MARK2P9 CPN1 MARCHF5 ASAH2B NOLC1 PPRC1 LDB1
PITX3 ELOVL3 SH3PXD2A-AS1 DNMBP-AS1 XPNPEP1 SMC3 MIR146B CYP2C8 DUSP5 FRA10AC1 PLCE1-AS1 PDCD4 TRUB1 PSAP FHIP2A SHTN1 HABP2 KCNK18 CYP26A1 TBC1D12 HHEX CYP26C1 VWA2 CEP55 ADM
MTRNR2L8 MIR4485 VCL SBF2-AS1 SHOC2 GTF2H1 HPS5 CHST3 PRXL2A TMEM9B SCUBE2 KRT8P41 NRIP3 MIR5691 C11orf16 WEE1 ASCL3 TNKS2 NUDT9P1 PPP1R3C FGFBP3 BTAF1 SNORA3A RPL27A SNORA3B
TRIM66 CPEB3 SFXN4 MIR4681 AS3MT AKIP1 CYP17A1 ACTR1A RPS13 DENND10 CACUL1 PAX2 BMAL1 IKZF5 PSTK ACTR3BP5 TBATA PARGP1 MRLN LINC00999 KRTAP5-AS1 KRTAP5-4 KRTAP5-1 KRTAP5-2 DUSP8
NOC3L PCGF5 C10orf120 CUZD1 FAM24B-CUZD1 PYROXD2 WDR11 ZNF33B TSPAN15 ARMH3 ABCC2 NFKB2 PSD FBXL15 C10orf95-AS1 C10orf95 CUEDC2 SLC68A1 JMJD1C-AS1 ZNF143 LOC644656 ASCC1 SPOCK2 NUTM2A GFRA1
BMS1 KAT6B NRAP RPP30 HELLS LINC00839 ANKRD1 EXOC6 LYVE1 SLC18A2 RNF141 ZBED5 SNORD97 EIF4G2 FAM133CP ZBED5-AS1 CISD1 TSPAN14 KRTAP5-5 MIR4299 MIR5100 ACSL5 USP17L7 LCOR ACSM6
NCOA4 OR7E12P ZNF195 MRGPRG MRGPRE MRGPRG-AS1 ENTPD1 CC2D2B HECTD2 USP17L2 BLNK LGI1 HKDC1 RIC3 FAM66D BORCS7-ASMT BORCS7 CNNM2 SUFU MIR3924 WDR11-DT CTSD IFITM10 MSMB SOX6
AGAP7P BUB3 HMX2 E2F8 SNORA23 IPO7 SEPTIN7P9 CSRP3 ARID5B NLRP10 OR10A6 OR10A2 OR10A4 OR2D2 OR2D3 CYB5R2 RBMXL2 ZNF214 KRTAP5-3 UBTD1 ANKRD2 C10orf62 DEFB130A LOC100133267 CRTAC1
MARVELD1 GOLGA7B KCNQ1DN TRPM5 CD81 TSSC4 TSPAN32 ASCL2 C11orf21 ZNF37BP PARG NLRP14 ZCCHC24 DNMBP MIR4295 TECTB CYP2C19 TEX36-AS1 LINC00857 MIR1296 MIR4686 TH INS RHOG PGAP2
CSNK2A3 SERGEF FRAT1 FRAT2 CTR9 TFAM LOC100506082 OGDHL C10orf53 FAM99B KRTAP5-6 CHRNA10 NUP98 ART1 OPALIN TCTN3 IFIT5 CCNJ DENND5A TSSC2 ZNF518A MIR3157 DNTT PRMT2 LINC00502
STK33 ARL3 SFXN2 ABRAXAS2 OAT GPR26 EIF3F NAV2-AS4 FLJ37035 TEX36 MMP21 LOC283038 EDRF1 STOX1 MIR4687 OR52I2 OR52I1 OR51E2 TRIM68 OR51D1 RRM1 OR52K1 TRIM21 OR5P3 OR51F1
OR52B4 SPON1 OR51E1 OR10A3 OR6A2 OR2AG1 OVCH2 OR10A5 SMPD1 APBB1 CAVIN3 CNGA4 UROS DKK3 MIR4484 BCCIP CCKBR MRPL17 ZDHHC16 HOGA1 MORN4 EXOSC1 PGAM1 PI4K2A AVPI1
GVINP1 GBF1 ZNF239 ZNF32-AS3 ZNF32-AS2 ZNF32-AS1 ZNF485 ZNF32 ZNF487 PHYHIPL CSGALNACT2 FLJ37201 LINC00865 KIF20B PHLDA2 NAP1L4 CARS1 SNORA54 CDKN1C SLC67A1-AS SLC67A1 CYP2C9 CYP2C18 TOLLIP-DT MUC2
TOLLIP HSD17B7P2 MUC6 FAR1 TNNT3 IGF2 INS-IGF2 MIR483 IGF2-AS MIR4298 TMEM254-AS1 SYT8 TNNI2 LSP1 ZFAND4 RBP4 FFAR4 IRAG1-AS1 SLIT1-AS1 UBE2D1 IPMK FAM99A ART5 HTR7 SORBS1
ACADSB WAPL MIR107 SLC16A12 C10orf105 MMS19 MIR346 HECTD2-AS1 TM9SF3 LOC100130539 TRIM8 NKX1-2 FAM53B EEF1AKMT2 ZRANB1 SLC6A5 CHST15 MIR4296 HMX3 CCDC186 OR51G2 OR51G1 OR51T1 PDE6C CXCL12
OR52K2 OR51F2 OR52R1 OR51S1 OR52M1 FAM245A GSTO2 FGFR2 OR56A4 OR56A1 OR2AG2 TRIM3 RRP8 TIMM10B ILK ARFIP2 C11orf42 FHIP1B OR52W1 OR52B2 ANKRD30BP3 MIR3156-1 RSU1P2 SFRP5 ZNF22-AS1
DEPP1 ZFYVE27 ZNF22 DHX32 OR13A1 TAF10 DCHS1 TPP1 PGBD3 DRGX SLC18A3 MIR4294 PTPN5 RPL13AP5 LRRC18 C10orf71 ARHGAP19 UNC5B KCNQ1OT1 TSNARE1 FXYD4 MAPK8 TMEM273 FAM170B VSTM4
LINC00619 HNRNPA3P1 PANK1 MUC5B LINC00841 AMPD3 SIGIRR PKP3 AFAP1L2 LOC100129055 ZNF33A USP47 ELAVL2 MAT1A TUB NUTM2D PDLIM1 ALDH18A1 IFIT1 IFIT1B CEND1 PIDD1 SLC25A22 RPLP2 POLR2L
SNORA52 TSPAN4 LOC171391 CHID1 GATD1 EPS8L2 WBP1L LMO1 HRAS RASSF7 LRRC56 LMNTD2 INSC PLEKHA7 ZNF365 OR52E6 OR52N2 CDHR1 LRIT2 LRIT1 GHITM GPR15LG LINC00858 C11orf40 AP2A2
OR56A3 OR56A5 OR52E4 OR56B4 HPX RASSF4 BRSK2 ERCC6 FAM170B-AS1 FAM13C ZNF25 MRPL23 SH2D4B NLRP6 KIF11 IFIT3 PGGHG IFITM5 IDE RRP12 FRG2B RIMS2 OPN4 TMEM72 CD151
CRACR2B PNPLA2 RNH1 LRRC20 NCK2 MIR210 MIR210HG LOC143666 SCT IRF7 CDHR5 RGS10 CPXM2 PTDSS2 SLC16A9 CCSER2 FAM25A GLUD1 FOXN3 MTAP MYLK2 COL13A1 TPX2 PIK3AP1 WDFY4
HNRNPF GUCY2GP TRIM6 TRIM6-TRIM34 PIR TRIM5 TRIM34 IFIT2 TCF7L2 TMEM80 ZNF37A DRD4 NPS ABLIM1 KCNJ11 GRID1-AS1 CLRN3 IFITM2 IFITM3 IFITM1 GDF10 RGR INSYN2A PHRF1 ID1
MIR3193 OR52L1 ABCC8 CCDC6 SNCG ADIRF MMRN2 BCL2L1 COX4I2 HCK DUSP15 ANO9 FOXS1 DNHD1 PPFIBP2 LOXL4 VTI1A SYT15 HM13-AS1 BICC1 GPRIN2 PIR-FIGF OR51I1 OR51B4 OR52B6
OR51B6 OR51B2 OR51M1 UBQLN3 UBQLNL OR52H1 OR52N4 OR52D1 OR56B1 ADK RBM20 ZNF33BP1 FOXI2 DEAF1 HTRA1 TMEM41B PSMD13 GDF2 OLFML1 ALOX5 MKI67 AGPAT4-IT1 ZNF248 AGAP11 CCM2L
MIR4679-1 MIR4679-2 TUBB8 NALF1 OR51I2 OR51Q1 CSTF2T LINC00840 MTRNR2L7 MMP26 OR52J3 OR51L1 OR52E2 HBBP1 OR52A1 HBD OR52A5 HBB HBE1 FANK1 ZWINT MYOF IRAG1 MCTS2 AMBN
ZNF215 LINC00028 HM13 UGT2B4 SYT9 TALDO1 LHPP DENND2B TM9SF4 MICAL2 CASC2 AGPAT4 FDCSP ODAM POFUT1 PLAGL2 TSPYL3 BMPR1A B4GALNT4 COMMD7 PDRG1 TTLL9 SH3PXD2A XKR7 TMEM72-AS1
GPC6 MIR4678 MUC7 OR51V1 HBG1 DIP2A H19 MIR675 MRPL23-AS1 MIR605 REM1 DEFB124 UTP3 JCHAIN ENAM PTPRE BET1L RIC8A SIRT3 ZNF488 DEFB123 SULT1B1 MTRNR2L5 PLPP4 CABS1
CSN2 CSN1S1 GLRX3 MIR4297 CTAGE7P HTN1 HTN3 CSN1S2BP PRR27 STATH DEFB119 CIMAP1A SHLD2P3 MTRNR2L1 FAS-AS1 FAS MINPP1 TRIM22 ANXA11 TRPC2 LRRTM3 OPRPN C10orf90 PLCE1 MBL1P
TLL2 DEFB121 DEFB122 SULT1E1 ARHGAP19-SLIT1 AGAP6 MAPRE1 LIPF EBF3 C10orf143 DEFB118 CSN1S2AP C20orf203 ZMIZ1 ATRNL1 STAMBPL1 ANKRD22 ACTA2 FAM27E5 CALY MIR3944 FUOM PRAP1 ECHS1 SPRN
ZNF511 TUBGCP2 LIPN KIF3B CTSLP2 ASXL1 LIPJ TEAD1 STIM1 MIR548O2 JMJD1C BPIFB2 BPIFA4P BPIFA2 LDB3 BPIFB6 BPIFB3 CLEC18C HNRNPA1P33 LOC149950 LINC01164 BNIP3 PPP2R2D FLJ36000 BPIFA1
LIPM BPIFB1 LINC01168 ANK3 ADAM8 SCART1 SFTPA2 HBG2 DNMT3B NKX6-2 TSPY2 GRK5 MIR378C OR52E8 ITGB1 ADGRA1 NFS1 ROMO1 PWWP2B LINC02870 FZD8 MIR4683 RASGEF1A GC AMTN
LRRC27 DEFB116 OSBPL5 SPP1 SNTA1 CSN3 SGMS1 DPH1 OVCA2 MIR212 MIR132 CHST11 OR1G1 OR1A2 CLUH DCUN1D4 SUN5 OR1D2 BPIFA3 OR1A1 OR3A1 OR3A2 HIC1 HERC5 HERC6
PYURF PIGY BPIFB4 CDK5RAP1 SORCS1 LOC728040 CXCL1 CXCL8 PF4 CXCL5 CXCL6 PPBP AFP ALB RBM39 NAP1L5 FAM13A-AS1 RBM12 GJD4 MIR548Q DEFB115 C20orf173 TMPRSS11A VENTX MIR202
KNDC1 UTF1 UGT2A2 PKD2 GNRHR UBA6-DT CXCL3 PPBPP2 PXMP4 UBA6 SPATA18 SGCB ZNF341 LRRC66 FRMPD2 SNORD91B SNORD91A TSR1 SRR MNT HSP90AB3P LINC00838 RNLS MIR1253 PAFAH1B1
CREM OR1D4 MC3R OR1E2 NOL4L OR1E1 OR3A3 ASPA SPATA22 LOC441025 DCK SUV39H2 COX18 PF4V1 PPM1K PEBP4 SERPINF2 ST8SIA6-AS1 HACD1 CPNE1 TIMM23 NPY4R CHMP4B PAOX PAPSS2
DPYSL4 LOC439994 CEP250 YTHDC1 FTLP10 TMPRSS11B TMPRSS11BNL TMPRSS11GP EPGN AREG ERGIC3 UGT2A1 ZEB1-AS1 RPA1 TRPV3 RBP3 SPAG4 SLC25A37 BHLHA9 P2RX5 P2RX5-TAX1BP3 EMC6 TAX1BP3 TRARG1 CXCL2
C20orf144 NECAB3 E2F1 ACTL10 STAP1 IBSP GPRIN3 ARHGAP12 METTL16 TIGD2 CUL2 MIMS2 PPIAP30 GCNT7 RTF2 FAM209B FAM209A RPP38 RPP38-DT AURKA CASS4 CSTF1 ACBD7 OLAH RTN4RL1
EIF2S2 MGMT DMP1 NUDT9 CBFA2T2 OR3A4P SHLD2 DCLRE1C ATP2A3 MIR22HG TLCD2 WDR81 MIR22 GDF5 MEIG1 P2RX1 CAMKK1 SMR3A
